# Lateral ventricular asymmetry

Organism: Homo sapiens
Source: Human Phenotype Ontology gene annotations

Abnormal difference in size between the left and right lateral cerebral ventricles.

Genes with this phenotype in their diseases (4):
- FBN1 (fibrillin 1): progeroid and marfanoid aspect-lipodystrophy syndrome (OMIM:616914, 1/1)
- GLI2 (GLI family zinc finger 2): holoprosencephaly 9 (OMIM:610829, 1/4)
- ATXN7L3 (ataxin 7 like 3): Harel-Tora neurodevelopmental syndrome (OMIM:621377, 1/8)
- ATP5F1B (ATP synthase F1 subunit beta): Dystonia 38, susceptibility to (OMIM:621502, 1/4)

Identifier: HP:0100960
Synonyms: Asymmetric lateral ventricles; Asymmetric ventricles; Cerebral lateral ventricular asymmetry
Parent terms: is a Abnormal cerebral ventricle morphology
